GO term: detection of cold stimulus involved in thermoception
Species: Sus scrofa
Database: Gene Ontology annotations
Description: The series of events in which a cold stimulus is received and converted into a molecular signal as part of thermoception.
Identifier: GO:0120169
Synonyms: sensory detection of cold stimulus during thermoception; sensory transduction of cold stimulus during thermoception; thermoception, sensory detection of cold stimulus; thermoception, sensory transduction of cold stimulus
Parent terms: is a detection of temperature stimulus involved in thermoception; part of sensory perception of cold stimulus
Aspect: biological process
Evidence codes: IEA electronic annotation

Genes annotated directly (1):
- GRIK2 (glutamate ionotropic receptor kainate type subunit 2): involved in, IEA
